Organism: Homo sapiens
Source: Enrichr library BioPlex 2017
Set type: proteins that physically interact with the named protein or belong to its complex
Resource: http://bioplex.hms.harvard.edu/

Genes (18):
- RP2 (RP2 activator of ARL3 GTPase)
- SLC10A7 (solute carrier family 10 member 7)
- SLC18A1 (solute carrier family 18 member A1)
- SLC2A5 (solute carrier family 2 member 5)
- NPY2R (neuropeptide Y receptor Y2)
- SLC39A9 (solute carrier family 39 member 9)
- MAS1 (MAS1 proto-oncogene, G protein-coupled receptor)
- OPRM1 (opioid receptor mu 1)
- LYPD3 (LY6/PLAUR domain containing 3)
- HTR2C (5-hydroxytryptamine receptor 2C)
- BSG (basigin (Ok blood group))
- IL13RA2 (interleukin 13 receptor subunit alpha 2)
- APLNR (apelin receptor)
- VMA12 (vacuolar ATPase assembly factor VMA12)
- SPACA1 (sperm acrosome associated 1)
- TMEM267 (transmembrane protein 267)
- CHRM4 (cholinergic receptor muscarinic 4)
- EDNRB (endothelin receptor type B)

Gene set: KIAA0368
